Organism: Danio rerio
Source: FishEnrichr library GO Biological Process 2018
Set type: genes annotated to a Gene Ontology biological process

Genes (9):
nlgn2a, nlgn4xb, nlgn3b, cel.1, nlgn3a, nlgn2b, nlgn1, nlgn4xa, cdh2

Gene set: neuron cell-cell adhesion (GO:0007158)
